Organism: Homo sapiens
Source: Enrichr library Transcription Factor PPIs
Set type: proteins that physically interact with the named protein or belong to its complex

Genes (93):
RXRG, NKX2-5, CSNK2A1, SMAD7, OGT, GATA6, MYOG, FHL2, MINPP1, RPS6KA1, RPS6KA5, HDAC4, CREB1, TEAD1, NCOA1, CNTN2, PRKDC, PML, PELP1, DMPK, KAT5, PRKACA, SRFBP1, GATA4, CASP9,
NCOA6, CSNK1D, ATM, GATA2, CREBBP, HDAC3, SSRP1, NCOR2, RPS6KA3, BARX2, ASCC3, MAPKAPK2, NKX2-3, REL, CASP8, SRC, SUMO1, CD63, ATF6, KDM6A, CASP3, RARG, ELF1, UBE2I, CEBPB,
CAMK2A, HMGA1, EPC1, FHL3, HOPX, FLI1, TRIM63, RXRA, PRKG1, MYOD1, CRIP2, RELA, CIRBP, TCF3, SHBG, ELK4, BPTF, MYOCD, PRKCA, ASCC1, NFYA, PRRX1, SIX5, NKX3-1, ELK1,
MRTFB, CASP7, SMARCA4, SP1, CASP6, RPS6KA2, PYCARD, ETV4, HMGA2, FHL1, ALDH3A1, ZEB1, TCF7, GTF2I, SREBF2, ASCC2, FHL5, MRTFA

Set: SRF
